PAGE4
Homo sapiens, Harmonizome dataset Pathway Commons Protein-Protein Interactions

P antigen family, member 4 (prostate associated). This gene is a member of the GAGE family. The GAGE genes are expressed in a variety of tumors and in some fetal and reproductive tissues. This gene is strongly expressed in prostate and prostate cancer. It is also expressed in other male and female reproductive tissues including testis, fallopian tube, uterus, and placenta, as well as in testicular cancer and uterine cancer. The protein encoded by this gene shares sequence similarity with other GAGE/PAGE proteins, and also belongs to a family of CT (cancer-testis) antigens. The protein may play a role in benign and malignant prostate diseases. A related pseudogene is located on chromosome 7. [provided by RefSeq, Aug 2013] (NCBI Entrez Gene Database, 9506)

Link: http://www.ncbi.nlm.nih.gov/gene/9506
Set type: interacting protein
Association: protein-protein associations from low-throughput or high-throughput protein-protein interaction data
Measurement: association by data aggregation

Genes (1):
HIPK1
